Organism: Mus musculus
Source: TFLink, small-scale evidence

Targets (20):
- Bax (BCL2-associated X protein): inferred by curator [TRRUST]; PMID 18421303, 29087512, 15865927
- Pten (phosphatase and tensin homolog): inferred by curator [TRRUST]; PMID 29087512, 19173293
- Cdkn1c (cyclin dependent kinase inhibitor 1C): inferred by curator [TRRUST]; PMID 16405903, 29087512
- Hey2 (hairy/enhancer-of-split related with YRPW motif 2): inferred by curator [TRRUST]; PMID 21074438, 29087512
- Nr3c1 (nuclear receptor subfamily 3, group C, member 1): inferred by curator [TRRUST]; PMID 17150106, 29087512
- Gls2 (glutaminase 2 (liver, mitochondrial)): inferred by curator [TRRUST]; PMID 29087512, 24121663
- Bbc3 (BCL2 binding component 3): inferred by curator [TRRUST]; PMID 29087512, 15865927
- Ngfr (nerve growth factor receptor (TNFR superfamily, member 16)): inferred by curator [TRRUST]; PMID 29087512, 24190996
- Psrc1 (proline/serine-rich coiled-coil 1): inferred by curator [TRED, TRRUST]; PMID 12082536, 17202159, 29087512
- Casp8ap2 (caspase 8 associated protein 2): inferred by curator [TRRUST]; PMID 21725362, 29087512
- Cables1 (CDK5 and Abl enzyme substrate 1): inferred by curator [TRED]; PMID 17202159
- Tpt1 (tumor protein, translationally-controlled 1): inferred by curator [TRRUST]; PMID 29087512, 18026135
- Trp53 (transformation related protein 53): inferred by curator [TRRUST]; PMID 29087512, 10894779, 12897129
- Pmaip1 (phorbol-12-myristate-13-acetate-induced protein 1): inferred by curator [TRRUST]; PMID 20195489, 29087512
- Foxo3 (forkhead box O3): inferred by curator [TRRUST]; PMID 20564353, 29087512, 10051583
- Cdkn1a (cyclin dependent kinase inhibitor 1A): inferred by curator [TRRUST]; PMID 29087512, 18421303
- Mdm2 (MDM2 proto-oncogene): inferred by curator [TRRUST]; PMID 29087512, 15678106
- Pdgfrb (platelet derived growth factor receptor, beta polypeptide): inferred by curator [TRRUST]; PMID 15454570, 29087512
- E2f1 (E2F transcription factor 1): inferred by curator [TRRUST]; PMID 19363520, 29087512
- Itch (itchy, E3 ubiquitin protein ligase): inferred by curator [TRRUST]; PMID 29087512, 15678106

Transcription factor: Tp73 (transformation related protein 73)
